Relations of Homo sapiens CTAGE15 in curated interaction databases, through Pathway Commons

CTAGE15 interacts with KIF20A (BioGRID) [PMID 31586073]; MIA3 (IntAct/BioGRID) [PMID 30021884].